# CGGAGAG

Organism: Rattus norvegicus
Source: miEAA, miRBase Seed family mature

microRNAs (1):
rno-miR-802-3p
